Organism: Homo sapiens
Source: Harmonizome dataset PFOCR Pathway Figure Associations 2024
Set type: pathway
Association: protein-pathway associations extracted from figures in published literature
Measurement: association by literature curation

Genes (9):
- ALDH1A1 (aldehyde dehydrogenase 1 family member A1)
- CCND1 (cyclin D1)
- CDH1 (cadherin 1)
- CDH2 (cadherin 2)
- CTNNB1 (catenin beta 1)
- MMP2 (matrix metallopeptidase 2)
- MMP9 (matrix metallopeptidase 9)
- NANOG (Nanog homeobox)
- STAT3 (signal transducer and activator of transcription 3)

Gene set: PMC10647767__F5
Developments in Genetics: Better Management of Ovarian Cancer Patients (Pathway Figure Optical Character Recognition, )
Study: PMC10647767
Link: https://pfocr.wikipathways.org/figures/PMC10647767__F5.html
